Organism: Caenorhabditis elegans
Source: Alliance of Genome Resources disease annotations
Evidence codes: IEA electronic annotation

Associated genes (25):
- pat-3 (Integrin beta pat-3): marker via orthology, IEA based on Itgb3 (Rno)
- chil-15 (GH18 domain-containing protein): marker via orthology, IEA based on CHI3L1 (Hsa)
- skpo-2 (peroxidase): marker via orthology, IEA based on MPO (Hsa)
- F01G10.10 (BPI2 domain-containing protein): implicated via orthology, IEA based on LBP (Hsa)
- chil-24 (GH18 domain-containing protein): marker via orthology, IEA based on CHI3L1 (Hsa)
- C06E8.5 (Lipid-binding serum glycoprotein C-terminal domain-containing protein): implicated via orthology, IEA based on LBP (Hsa)
- C05C9.1 (BPI2 domain-containing protein): implicated via orthology, IEA based on LBP (Hsa)
- chil-13 (GH18 domain-containing protein): marker via orthology, IEA based on CHI3L1 (Hsa)
- T19C3.5 (LBP/BPI/CETP family protein): implicated via orthology, IEA based on LBP (Hsa)
- chil-17 (GH18 domain-containing protein): marker via orthology, IEA based on CHI3L1 (Hsa)
- skpo-1 (Peroxidase skpo-1): marker via orthology, IEA based on MPO (Hsa)
- chil-23 (GH18 domain-containing protein): marker via orthology, IEA based on CHI3L1 (Hsa)
- chil-8 (GH18 domain-containing protein): marker via orthology, IEA based on CHI3L1 (Hsa)
- F25D1.3 (Interleukin-17): marker via orthology, IEA based on Il17f (Rno)
- mlt-7 (Peroxidase mlt-7 light chain): marker via orthology, IEA based on MPO (Hsa)
- cht-1 (putative endochitinase): marker via orthology, IEA based on CHI3L1 (Hsa)
- ctl-1 (Catalase-2): implicated via orthology, IEA based on Cat (Rno)
- grk-2 (G protein-coupled receptor kinase 2): marker via orthology, IEA based on GRK2 (Hsa)
- C55C3.1 (BPI2 domain-containing protein): implicated via orthology, IEA based on LBP (Hsa)
- chil-18 (GH18 domain-containing protein): marker via orthology, IEA based on CHI3L1 (Hsa)
- chil-2 (GH18 domain-containing protein): marker via orthology, IEA based on CHI3L1 (Hsa)
- K03B8.6 (uncharacterized protein): marker via orthology, IEA based on MMP9 (Hsa)
- ctl-3 (Catalase): implicated via orthology, IEA based on Cat (Rno)
- chil-11 (GH18 domain-containing protein): marker via orthology, IEA based on CHI3L1 (Hsa)
- ctl-2 (Peroxisomal catalase 1): implicated via orthology, IEA based on Cat (Rno)

Further genes annotated to more specific terms (3):
adah-1, acn-1, C29E4.10

Disease: bacterial pneumonia
A pneumonia involving inflammation of the lungs caused by bacteria.
Identifier: DOID:874
Synonyms: bacterial pneumonias; gram-negative pneumonia; pneumonia due to other gram-negative bacteria
Parent terms: is a pneumonia; is a Bacterial Lung Diseases
Child terms with annotated genes: aspiration pneumonia (1); Legionnaires' disease (1); Mycoplasma pneumoniae pneumonia (2)
